Organism: Rattus norvegicus
Source: Rat Genome Database disease ontology annotations
Evidence codes: ISO sequence orthology

Genes annotated directly (1):
- Pisd (phosphatidylserine decarboxylase): ISO from OMIM; ISO from ClinVar PMID:25741868

Disease: Liberfarb Syndrome
A progressive disorder involving connective tissue, bone, retina, ear, and brain. Caused by homozygous mutation in the PISD gene on chromosome 22q12. (OMIM)
Identifier: DOID:9000377
Synonyms: LIBF; SEMDLIBF; spondyloepimetaphyseal dysplasia, Liberfarb type
Parent terms: is a spondyloepimetaphyseal dysplasia; is a syndrome
